ribose-5-phosphate isomerase activity
Aspergillus nidulans FGSC A4, Gene Ontology annotations

Catalysis of the reaction: aldehydo-D-ribose 5-phosphate = D-ribulose 5-phosphate.

Identifier: GO:0004751
Synonyms: 5-phosphoribose isomerase activity; D-ribose 5-phosphate isomerase activity; D-ribose-5-phosphate aldose-ketose-isomerase activity; D-ribose-5-phosphate ketol-isomerase activity; pentose phosphate isomerase (PPI); phosphopentoseisomerase activity
Parent terms: is a intramolecular oxidoreductase activity, interconverting aldoses and ketoses
Aspect: molecular function
Evidence codes: IBA biological aspect of ancestor; IEA electronic annotation

Genes annotated directly (1):
- ANIA_02440 (ribose-5-phosphate isomerase RKI1): enables, IBA; IEA
